microRNA set: pentose-phosphate shunt
Species: Homo sapiens
Database: miEAA, miRPathDB GO Biological process mature

microRNAs (3):
- hsa-miR-1-3p
- hsa-miR-206
- hsa-miR-8089
